GO term: reproductive structure development
Species: Xenopus laevis
Database: Gene Ontology annotations
Description: The reproductive developmental process whose specific outcome is the progression of somatic structures that will be used in the process of creating new individuals from one or more parents, from their formation to the mature structures.
Identifier: GO:0048608
Parent terms: is a developmental process involved in reproduction; is a anatomical structure development; part of reproductive system development
Child terms with annotated genes: gonad development (6); genitalia development (1)
Aspect: biological process
Evidence codes: ISS sequence or structural similarity

Genes annotated directly (1):
- tcf21.L (transcription factor 21 L homeolog): acts upstream of or within, ISS

Further genes annotated to more specific terms (6):
- amh.S (anti-Mullerian hormone S homeolog)
- dmrt1.L (doublesex and mab-3 related transcription factor 1 L homeolog)
- fgf9.S (fibroblast growth factor 9 S homeolog)
- fzd4.S (frizzled class receptor 4 S homeolog)
- hnf1b.S (HNF1 homeobox B S homeolog)
- irx5.L (iroquois homeobox 5 L homeolog)
